Gene list: infected
Species: Homo sapiens
Database: Harmonizome dataset GeneRIF Biological Term Annotations
Set type: biological term
Association: gene-biological term associations from literature-supported statements describing functions of genes
Measurement: association by literature curation

Genes (438):
AADAC, ABCA1, ABCB1, ABCE1, ABCG2, ABO, ACO1, ACTB, ADAM17, ADD1, ADORA2B, ADRB2, AGO2, AKAP1, AKT1, ALCAM, ALOX15, ALPL, ANG, ANPEP, APOBEC3G, APOC3, APOE, APP, AQP3,
ATG5, ATM, ATRX, AZU1, B3GAT1, BAD, BAK1, BAX, BCL2, BCL2A1, BCL2L1, BCL2L11, BCL2L2, BCL6, BDKRB2, BIRC3, BIRC5, BMF, BRD2, BST2, C5AR1, CALCA, CAMP, CAPN2, CASP1,
CASP3, CASP6, CASP8, CASP9, CAV2, CAV3, CBL, CCL17, CCL2, CCL3L1, CCL5, CCL8, CCN1, CCN2, CCNB1, CCND2, CCR2, CCR5, CD14, CD163, CD19, CD2, CD209, CD274, CD36,
CD38, CD4, CD40LG, CD46, CD55, CD59, CD74, CD83, CD86, CDC25C, CDC42, CDK1, CDKN1A, CDKN2A, CDX2, CENPB, CFL1, CFL2, CFLAR, CLDN1, CLEC1B, CLEC4G, CLEC4M, CLEC5A, COMT,
CR1, CRABP2, CREB3L1, CRP, CSF2, CSNK2B, CTLA4, CTNND1, CTSG, CTSH, CTSL, CTSS, CX3CR1, CXADR, CXCL10, CXCL11, CXCL12, CXCL13, CXCL8, CXCL9, CXCR1, CXCR2, CXCR4, CXCR6, CYP1A1,
CYP27B1, CYP2B6, CYP2D6, CYP3A4, DAXX, DDR1, DDX56, DEFB1, DEFB4A, DIAPH2, DICER1, DKK1, DLG1, DNAJB1, DRAM1, DSC3, EBAG9, ECHS1, EDN1, EGFR, EIF2AK2, EIF2S1, EIF4B, ELANE, EMD,
EOMES, ERBB2, ERN1, ETF1, F11R, FABP4, FAS, FASLG, FLOT2, FOXP3, G3BP1, GADD45A, GATA2, GHRL, GINS2, GJA1, GLS2, GMNN, GNB1, GNLY, GP6, GPR15, GPT, GRB2, GRIK5,
GTF2H1, GZMB, H2AX, HAVCR1, HAVCR2, HBB, HDAC3, HDAC6, HFE, HIF1A, HLA-A, HLA-B, HLA-C, HLA-DQB1, HLA-DRB1, HLA-G, HMGA2, HMGB1, HMOX1, HNRNPA1, HNRNPD, HNRNPH1, HNRNPK, HNRNPR, HNRNPU,
HRAS, HSPA1A, HSPA4, HSPA5, HSPA8, HSPD1, HTRA2, ICAM1, ID1, IDO1, IFI16, IFIT1, IFIT2, IFN1@, IFNA1, IFNA2, IFNB1, IFNG, IFNGR2, IFNL1, IFNL3, IFNL4, IGF2, IL10, IL12A,
IL12B, IL13, IL15, IL16, IL17A, IL18, IL1A, IL1B, IL1RN, IL2, IL23A, IL24, IL27, IL2RA, IL4, IL6, IL7, IL7R, ILF3, IRF1, IRF3, ITGAV, ITGB6, ITK, KCNB1,
KIF1B, KIR2DL2, KIR2DS2, KIR3DL1, KIT, KPNA2, KPNB1, LAMTOR5, LCN2, LDLR, LEP, LGALS1, LIG1, LIG4, LMNA, LTBP1, M6PR, MAPK1, MAPK12, MAPK13, MAPK14, MAPK3, MARCO, MAVS, MBL2,
MCL1, MDM2, MIF, MIR122, MIR1260A, MIR146A, MIR221, MIR26A1, MIR26B, MIR335, MIR576, MIR628, MIR664A, MIRLET7A1, MIRLET7C, MMP1, MMP14, MMP2, MMP3, MMP7, MMP9, MPL, MRC1, MS4A1, MSR1,
MT-CO2, MTTP, MVP, MYC, MYD88, NAMPT, NCR1, NFKB1, NFKBIA, NGF, NLRP3, NOD1, NOS2, NPM1, NR1H3, NR4A1, NTRK1, NUP62, P2RX7, PABPC1, PAK2, PCBP2, PDCD1, PDCD1LG2, PDCD6IP,
PDGFRB, PDIA3, PENK, PHB1, PIK3CA, PKD2, PLAU, PLAUR, PLG, PLIN1, PLIN2, PML, PNPLA3, PPARA, PPARG, PPIA, PPP1R13L, PPP3CA, PRDM1, PRF1, PRNP, PROC, PSIP1, PSMA3, PTBP1,
PTGER2, PTGER4, PTGS2, PTPRC, PVR, RAF1, RB1, RBPJ, RELA, RFC1, RHOD, RIGI, RIPK1, RNF115, SAA1, SAMHD1, SAT1, SELL, SELPLG, SERPINA1, SERPINB3, SERPINB4, SERPINB5, SFRP1, SFRP2,
SFRP4, SH2D1A, SH3KBP1, SLAMF6, SLC18A1, SLC2A4, SLPI, SMN1, SOCS1, SOX2, SPP1, SRC, STAT1, STAT6, STING1, SUMO1, SWAP70, SYNCRIP, TBP, TCL1A, TGFB1, THBS1, THPO, TIMELESS, TIMP1,
TIRAP, TJP1, TLR2, TLR3, TLR4, TLR8, TLR9, TMPRSS11E, TMPRSS13, TNF, TNFRSF10A, TNFRSF10B, TNFRSF1A, TNFRSF1B, TNFSF10, TNFSF4, TP53, TP53AIP1, TRAF2, TRAF3, TRAF5, TRAF6, TREM1, TRIM5, TXNIP,
UBA1, UBA6, UBE2I, ULBP2, VDR, VEGFA, VWF, XBP1, XIAP, XPC, XRCC4, YY1, ZFP36
